Organism: Candida albicans SC5314
Source: Gene Ontology annotations
Aspect: molecular function
Evidence codes: IBA biological aspect of ancestor; IGI genetic interaction; IMP mutant phenotype; ISS sequence or structural similarity

Genes annotated directly (1):
- ERG3: enables, IGI with SGD:S000004046 PMID:10433965; IMP PMID:15473366; IMP PMID:16127034; IMP PMID:16436713; 2 more

GO term: C-5 sterol desaturase activity
Catalysis of the reaction: 5,7,24(28)-ergostatrienol + O2 + NADPH = 5,7,22,24(28)-ergostatetraenol + 2 H2O + NADP+.
Identifier: GO:0000248
Synonyms: sterol-C5-desaturase activity
Parent terms: is a sterol desaturase activity
